Organism: Homo sapiens
Source: Harmonizome dataset TargetScan Predicted Nonconserved microRNA Targets
Set type: microRNA
Association: target gene-microRNA associations predicted using nonconserved miRNA seed sequences
Measurement: association by computational motif search

Genes (167):
VGLL1, WDR41, ARID1B, REDIC1, RGS1, ZNF28, DYM, DAZL, CLEC7A, CLEC2D, HNRNPUL1, MUC22, IQUB, AKT2, RNASEL, SLC9C1, GABRP, BKGD, AICDA, ULBP2, ING3, PRMT2, NAT1, IQCJ, SCML1,
DNAJB7, AUNIP, PTPRJ, SERPINB9, HBP1, SEC23A, TICRR, P3H1, WDR18, SMS, HORMAD1, ZNF658, SLC37A1, HMGCS2, COL21A1, TNFRSF9, RNASE13, ZNF468, RFXAP, FEM1A, SIRT1, FAM3C, GIT2, ZNF716, NPM3,
AIMP2, MYOD1, FCRLA, IBA57, C1orf74, ZNF37A, SFPQ, SELENOH, ZNF761, ZNF234, ZNF765, IL33R, ZNF577, MORF4L1, BRD4, CEACAM6, CCDC138, KDM5D, CLCN2, WDR33, CLTC, BIRC2, HINT3, CCDC81, TDRKH,
C10orf55, IL36RN, CCNF, LRIT3, PSMD7, DVL3, DUS2, TEX35, PRY2, MMAA, NMI, TM4SF20, UMPS, CCNI2, PRY, MRPL17, PTPRK, TBCEL, PTAR1, OXNAD1, TM4SF18, HERC4, POLDIP3, TIGD5, CNOT12,
TAF11, MAGOHB, SMCO1, TMEFF1, MUC7, MSANTD3-TMEFF1, IMMP2L, CFAP91, SPDL1, TUBD1, KLF11, C2orf68, SAMD13, TMPRSS3, GPR161, TRIM31, TMEM141, SLC26A11, UBE2B, ZNF230, ASPH, TAF5, CEP152, RGS16, SPATA31D4,
ERCC2, C2CD4A, ZNF148, UBA3, TXNDC16, SMARCA2, RAD1, ZNF382, WHR1, AIFM2, NIPSNAP3B, NIPSNAP3A, CARD18, THBS2, ARHGAP42, C9, USP29, TCL1A, COX7A2L, RTKN2, BRINP2, CR1, CDCP2, FMO1, COXFA4,
TGDS, VWA5A, AFF2, PPIF, SEC24D, ZNF783, RBBP9, MAGEB1, MS4A6A, SPINT1, HMGCLL1, ZKSCAN4, SLC12A8, OSER1, CRIPAK, CFAP65, PPIA

Set: hsa-miR-29a
microRNA 29a. microRNAs (miRNAs) are short (20-24 nt) non-coding RNAs that are involved in post-transcriptional regulation of gene expression in multicellular organisms by affecting both the stability and translation of mRNAs. miRNAs are transcribed by RNA polymerase II as part of capped and polyadenylated primary transcripts (pri-miRNAs) that can be either protein-coding or non-coding. The primary transcript is cleaved by the Drosha ribonuclease III enzyme to produce an approximately 70-nt stem-loop precursor miRNA (pre-miRNA), which is further cleaved by the cytoplasmic Dicer ribonuclease to generate the mature miRNA and antisense miRNA star (miRNA*) products. The mature miRNA is incorporated into a RNA-induced silencing complex (RISC), which recognizes target mRNAs through imperfect base pairing with the miRNA and most commonly results in translational inhibition or destabilization of the target mRNA. The RefSeq represents the predicted microRNA stem-loop. [provided by RefSeq, Sep 2009] (NCBI Entrez Gene Database, 407021)
Link: http://www.targetscan.org/cgi-bin/targetscan/vert_70/targetscan.cgi?mirg=hsa-miR-29a
